microRNA set: synaptobrevin 2-SNAP-25-syntaxin-1a complex
Species: Homo sapiens
Database: miEAA, miRPathDB GO Cellular component mature

microRNAs (1):
hsa-miR-34a-5p
